# Ndf (Nucleosome-destabilizing factor)

Organism: Drosophila melanogaster
Source: TransmiR v3, ChIP-seq

Level 1: binding at a predicted promoter (1):
- dme-mir-10404
